Organism: Mus musculus
Source: Gene Ontology annotations
Aspect: biological process
Evidence codes: IBA biological aspect of ancestor; ISO sequence orthology

Genes annotated directly (1):
- Aida (axin interactor, dorsalization associated): acts upstream of or within, ISO PMID:17681137 | involved in, IBA

GO term: determination of ventral identity
The regionalization process that results in the determination of the identity of part of an organism or organ where those parts are of the type that occur in the ventral region. Identity is considered to be the aggregate of characteristics by which a structure is recognized.
Identifier: GO:0048264
Synonyms: determination of abaxial identity
Parent terms: is a dorsal/ventral pattern formation; part of determination of dorsal/ventral asymmetry
